Organism: Homo sapiens
Source: Enrichr library Rare Diseases GeneRIF Gene Lists
Set type: genes associated with a disease
Resource: https://www.ncbi.nlm.nih.gov/gene/about-generif

Genes (17):
ANXA2, APPL1, CLCN5, CLTRN, GRB2, IGF2R, INPP5B, LRP2, OCRL, PHETA1, PHETA2, RAB32, RAB35, RAB8A, TLR9, TRPV4, TRPV6

Gene list: Lowe oculocerebrorenal syndrome
